Organism: Homo sapiens
Source: Harmonizome dataset ENCODE Transcription Factor Targets (part 3 of 4)
Set type: transcription factor
Association: target gene-transcription factor associations by binding of transcription factor near transcription start site of gene
Measurement: transcription factor DNA-binding by ChIP-seq

Genes, continued:
LINC00494, LINC00518, LINC00523, LINC00526, LINC00574, LINC00652, LINC01011, LINC01465, LINC01547, LINC01551, LINC01588, LINC01600, LINC01621, LINC01816, LINC01963, LINC02210, LINC02716, LINC02870, LINC02872, LINC02875, LINC02897, LINC02909, LINC02913, LINC02915, LINC03122,
LINGO1, LINGO3, LINS1, LIPC, LIPE, LIPG, LIPH, LIPT1, LIPT2, LITAF, LIX1L, LKAAEAR1, LLGL1, LLGL2, LLPH, LMAN1, LMAN2, LMAN2L, LMBR1, LMBR1L, LMBRD1, LMBRD2, LMCD1, LMF1, LMF2,
LMLN, LMNA, LMNB1, LMNB2, LMNTD2, LMO2, LMO3, LMO4, LMOD1, LMTK2, LMTK3, LNP1, LNPEP, LNPK, LNX2, LOC100126784, LOC100128076, LOC100128164, LOC100128398, LOC100128682, LOC100129046, LOC100129083, LOC100129138, LOC100129148, LOC100129518,
LOC100129917, LOC100130093, LOC100130417, LOC100130451, LOC100130691, LOC100130880, LOC100130950, LOC100130987, LOC100130992, LOC100131289, LOC100131347, LOC100131496, LOC100131564, LOC100131655, LOC100132111, LOC100132146, LOC100132352, LOC100132356, LOC100132891, LOC100133091, LOC100133315, LOC100134368, LOC100240735, LOC100268168, LOC100270746,
LOC100287015, LOC100287042, LOC100287944, LOC100288069, LOC100288181, LOC100288842, LOC100288846, LOC100289230, LOC100289361, LOC100289495, LOC100289511, LOC100289561, LOC100294362, LOC100303749, LOC100379224, LOC100499194, LOC100499484, LOC100499489, LOC100505549, LOC100505622, LOC100505658, LOC100505666, LOC100505715, LOC100505767, LOC100506023,
LOC100506083, LOC100506136, LOC100506207, LOC100506321, LOC100506368, LOC100506469, LOC100506474, LOC100506548, LOC100506713, LOC100506746, LOC100506804, LOC100506844, LOC100507053, LOC100507194, LOC100507205, LOC100507217, LOC100507250, LOC100507346, LOC100507373, LOC100507377, LOC100507387, LOC100507462, LOC100507501, LOC100507557, LOC100507564,
LOC100507577, LOC100507600, LOC100507634, LOC100630918, LOC100630923, LOC100652770, LOC102288414, LOC102723545, LOC102723903, LOC113230, LOC143666, LOC145783, LOC145845, LOC148413, LOC148709, LOC150776, LOC151174, LOC152225, LOC153684, LOC154449, LOC154761, LOC155060, LOC253573, LOC256880, LOC257396,
LOC283194, LOC283335, LOC283683, LOC283693, LOC283710, LOC283731, LOC283856, LOC283922, LOC284009, LOC284023, LOC284632, LOC284648, LOC284837, LOC284865, LOC285074, LOC285484, LOC285626, LOC285847, LOC286059, LOC286189, LOC286190, LOC286367, LOC339807, LOC339874, LOC344967,
LOC374443, LOC388553, LOC388849, LOC389247, LOC391322, LOC399815, LOC400655, LOC400927, LOC400958, LOC401052, LOC440028, LOC440117, LOC440600, LOC440700, LOC441204, LOC441666, LOC554206, LOC63930, LOC642236, LOC642846, LOC642852, LOC643339, LOC643387, LOC643542, LOC643770,
LOC644145, LOC644189, LOC644656, LOC644961, LOC645434, LOC645513, LOC646268, LOC646626, LOC646762, LOC646903, LOC646938, LOC646999, LOC647323, LOC648044, LOC648691, LOC648987, LOC652276, LOC653486, LOC727710, LOC728024, LOC728175, LOC728613, LOC728730, LOC728739, LOC728743,
LOC728752, LOC729506, LOC729609, LOC730101, LOC730159, LOC730668, LOC731424, LOC81691, LOC93622, LOH12CR2, LONP1, LONP2, LONRF1, LONRF3, LOXHD1, LOXL1, LOXL3, LPAR1, LPAR2, LPAR4, LPAR5, LPCAT1, LPCAT3, LPCAT4, LPGAT1,
LPIN1, LPIN2, LPIN3, LPL, LPXN, LRATD1, LRATD2, LRBA, LRCH1, LRCH2, LRCH3, LRCH4, LRFN4, LRG1, LRGUK, LRIF1, LRIG1, LRIG2, LRIG3, LRMDA, LRP1, LRP10, LRP11, LRP12, LRP2BP,
LRP4, LRP5, LRP6, LRP8, LRPAP1, LRPPRC, LRR1, LRRC1, LRRC10, LRRC14, LRRC2, LRRC20, LRRC27, LRRC28, LRRC3, LRRC34, LRRC36, LRRC37A3, LRRC39, LRRC3C, LRRC40, LRRC41, LRRC42, LRRC43, LRRC45,
LRRC46, LRRC47, LRRC49, LRRC4C, LRRC56, LRRC57, LRRC58, LRRC59, LRRC61, LRRC63, LRRC70, LRRC71, LRRC73, LRRC75A, LRRC8A, LRRC8B, LRRC8C, LRRC8C-DT, LRRC8D, LRRC8E, LRRCC1, LRRFIP2, LRRIQ1, LRRK1, LRRK2,
LRRN3, LRRN4, LRRN4CL, LRRTM1, LRTM1, LRTOMT, LRWD1, LSG1, LSM1, LSM10, LSM11, LSM12, LSM14A, LSM14B, LSM3, LSM4, LSM5, LSM6, LSM7, LSMEM1, LSMEM2, LSP1, LSR, LSS, LST1,
LTA, LTA4H, LTAP1, LTB, LTB4R, LTB4R2, LTBP1, LTBP2, LTBP3, LTBR, LTC4S, LTK, LTN1, LTO1, LTV1, LUC7L, LUC7L2, LUC7L3, LUM, LURAP1, LURAP1L, LUZP1, LUZP4, LUZP6, LY6E,
LY6E-DT, LY6G5B, LY6G5C, LY6G6F, LY6K, LY6S-AS1, LY86, LY96, LYAR, LYL1, LYN, LYNX1, LYPD3, LYPD4, LYPLA1, LYPLA2, LYPLAL1, LYRM1, LYRM4, LYRM7, LYRM9, LYSMD1, LYSMD3, LYST, LYVE1,
LYZ, LYZL2, LYZL6, LZIC, LZTFL1, LZTR1, LZTS2, M6PR, MAB21L3, MACC1, MACF1, MACIR, MACROD1, MACROH2A1, MACROH2A2, MAD1L1, MAD2L1, MAD2L1BP, MAD2L2, MADD, MAEA, MAF, MAF1, MAFA, MAFF,
MAFG, MAFG-AS1, MAGEA12, MAGEB2, MAGEC2, MAGED1, MAGEF1, MAGI1, MAGI3, MAGIX, MAGOH, MAGOHB, MAGT1, MAIP1, MAK, MAK16, MALAT1, MALL, MALSU1, MALT1, MAML1, MAML2, MAML3, MAMSTR, MAN1A1,
MAN1A2, MAN1B1, MAN2A1, MAN2A2, MAN2B1, MAN2B2, MAN2C1, MANBA, MANBAL, MANEA, MANEAL, MANF, MANSC1, MAOB, MAP10, MAP1A, MAP1B, MAP1LC3B, MAP1LC3B2, MAP1LC3C, MAP1S, MAP2K1, MAP2K2, MAP2K3, MAP2K4,
MAP2K5, MAP2K6, MAP2K7, MAP3K1, MAP3K10, MAP3K11, MAP3K12, MAP3K14, MAP3K19, MAP3K2, MAP3K3, MAP3K4, MAP3K5, MAP3K6, MAP3K7, MAP3K8, MAP3K9, MAP4, MAP4K1, MAP4K3, MAP4K4, MAP4K5, MAP6, MAP6D1, MAP7,
MAP9, MAPDA, MAPK1, MAPK11, MAPK13, MAPK14, MAPK1IP1L, MAPK4, MAPK6, MAPK7, MAPK8IP1, MAPK8IP3, MAPK9, MAPKAP1, MAPKAPK3, MAPKAPK5, MAPKAPK5-AS1, MAPKBP1, MAPRE1, MAPRE3, MAPT, MARCHF2, MARCHF3, MARCHF5, MARCHF6,
MARCHF7, MARCHF8, MARCHF9, MARCKS, MARCKSL1, MARF1, MARK2, MARK3, MARS1, MARS2, MARVELD1, MAS1, MASP2, MAST1, MAST2, MASTL, MAT2A, MAT2B, MATCAP1, MATCAP2, MATK, MATN4, MATR3, MAU2, MAVS,
MAX, MAZ, MBD1, MBD2, MBD3, MBD4, MBD5, MBD6, MBIP, MBL1P, MBLAC1, MBLAC2, MBNL1, MBNL2, MBNL3, MBOAT1, MBOAT2, MBOAT4, MBOAT7, MBP, MBTD1, MBTPS1, MBTPS2, MC1R, MCAM,
MCAT, MCCC1, MCCC2, MCEE, MCEMP1, MCF2, MCF2L2, MCFD2, MCIDAS, MCL1, MCM10, MCM2, MCM3, MCM3AP, MCM3AP-AS1, MCM4, MCM5, MCM6, MCM7, MCM8, MCM9, MCMBP, MCOLN1, MCOLN2, MCOLN3,
MCPH1, MCRIP1, MCRIP2, MCRS1, MCTS1, MCUB, MCUR1, MDC1, MDFIC, MDH1, MDH1B, MDH2, MDK, MDM2, MDM4, MDN1, MDP1, MDS2, ME1, ME2, MEA1, MEAF6, MECOM, MECR, MED1,
MED10, MED11, MED12, MED13, MED13L, MED14, MED15, MED16, MED17, MED18, MED19, MED20, MED21, MED22, MED23, MED24, MED25, MED27, MED28, MED29, MED30, MED31, MED4, MED6, MED7,
MED8, MED9, MEF2A, MEF2D, MEG3, MEGF11, MEGF8, MEGF9, MEI1, MEIG1, MEIOB, MEIS1, MEIS2, MELK, MELTF, MEMO1, MEN1, MEOX1, MEPCE, MERTK, MESD, MESP1, MESP2, MEST, METAP1,
METAP1D, METAP2, METTL1, METTL13, METTL14, METTL15, METTL16, METTL17, METTL18, METTL21A, METTL22, METTL23, METTL25, METTL25B, METTL26, METTL2A, METTL2B, METTL3, METTL4, METTL5, METTL6, METTL8, METTL9, MEX3B, MEX3C,
MEX3D, MFAP1, MFAP3, MFAP3L, MFF, MFGE8, MFN1, MFN2, MFNG, MFSD1, MFSD11, MFSD12, MFSD2A, MFSD2B, MFSD6, MFSD8, MGA, MGARP, MGAT2, MGAT4A, MGAT4B, MGAT5, MGAT5B, MGC12916, MGC16275,
MGC72080, MGME1, MGRN1, MGST1, MGST2, MGST3, MIA, MIA-RAB4B, MIA3, MIAT, MIB1, MIB2, MICAL1, MICAL2, MICALL2, MICOS10, MICOS10-NBL1, MICOS13, MICU1, MICU2, MID1, MID1IP1, MIDEAS, MIDN, MIEF1,
MIEF2, MIEN1, MIER1, MIER3, MIF, MIF4GD, MIGA1, MIGA2, MIIP, MILR1, MIMS1, MIMS2, MINDY1, MINDY2, MINDY3, MINDY4, MINK1, MINPP1, MIOS, MIOX, MIPEP, MIPOL1, MIR101-1, MIR101-2, MIR10A,
MIR10B, MIR1181, MIR1199, MIR1204, MIR1205, MIR1207, MIR1208, MIR1224, MIR1238, MIR124-3, MIR1245A, MIR1245B, MIR1253, MIR1260B, MIR1265, MIR1272, MIR1281, MIR1282, MIR1284, MIR1287, MIR1288, MIR129-2, MIR1292, MIR1293, MIR1306,
MIR1307, MIR130A, MIR130B, MIR132, MIR1324, MIR136, MIR138-1, MIR138-2, MIR141, MIR142, MIR143, MIR144, MIR145, MIR1469, MIR146B, MIR1470, MIR148A, MIR148B, MIR152, MIR153-1, MIR1538, MIR1539, MIR155, MIR155HG, MIR17,
MIR17HG, MIR181A2HG, MIR182, MIR18A, MIR1908, MIR191, MIR1915, MIR1915HG, MIR192, MIR193A, MIR193B, MIR194-2, MIR196A1, MIR199B, MIR19A, MIR19B1, MIR200C, MIR208B, MIR20A, MIR21, MIR210, MIR210HG, MIR2110, MIR2116, MIR212,
MIR216B, MIR22, MIR222, MIR22HG, MIR23A, MIR23AHG, MIR24-2, MIR26B, MIR27A, MIR2861, MIR296, MIR298, MIR29A, MIR301B, MIR302A, MIR302B, MIR302C, MIR302D, MIR3064, MIR30A, MIR30E, MIR3128, MIR3130-1, MIR3130-2, MIR3140,
MIR3142, MIR3143, MIR3150A, MIR3150B, MIR3153, MIR3154, MIR3155A, MIR3155B, MIR3157, MIR3158-1, MIR3158-2, MIR3165, MIR3175, MIR3178, MIR3184, MIR3188, MIR3189, MIR3190, MIR3191, MIR3193, MIR3198-2, MIR3202-1, MIR3202-2, MIR320A, MIR320B1,
MIR326, MIR330, MIR339, MIR33B, MIR34A, MIR3609, MIR3610, MIR3613, MIR3614, MIR3615, MIR3616, MIR3618, MIR3648-1, MIR3649, MIR3650, MIR3651, MIR3652, MIR3654, MIR3655, MIR3656, MIR365A, MIR3660, MIR3661, MIR367, MIR3671,
MIR3677, MIR3678, MIR3679, MIR3680-1, MIR3684, MIR3687-1, MIR3692, MIR370, MIR3714, MIR378D2, MIR378F, MIR3908, MIR3912, MIR3913-1, MIR3913-2, MIR3917, MIR3918, MIR3925, MIR3926-1, MIR3926-2, MIR3928, MIR3936HG, MIR3939, MIR3960, MIR423,
MIR425, MIR4252, MIR4256, MIR4257, MIR4258, MIR4269, MIR4270, MIR4273, MIR4276, MIR4278, MIR4280, MIR4285, MIR4289, MIR4305, MIR4322, MIR4323, MIR4324, MIR4327, MIR4420, MIR4426, MIR4427, MIR4434, MIR4437, MIR4439, MIR4442,
MIR4443, MIR4449, MIR4453, MIR4453HG, MIR4461, MIR4462, MIR4469, MIR4470, MIR4471, MIR4472-2, MIR4478, MIR4479, MIR4480, MIR4492, MIR4493, MIR449A, MIR449B, MIR449C, MIR4505, MIR4513, MIR4514, MIR4515, MIR4519, MIR451A, MIR451B,
MIR4521, MIR4522, MIR4523, MIR4524A, MIR4526, MIR4529, MIR4530, MIR4531, MIR4632, MIR4639, MIR4645, MIR4646, MIR4647, MIR4648, MIR4650-1, MIR4650-2, MIR4651, MIR4657, MIR4658, MIR4659A, MIR4659B, MIR4664, MIR4665, MIR4666A, MIR4667,
MIR4672, MIR4678, MIR4687, MIR4690, MIR4691, MIR4695, MIR4703, MIR4706, MIR4707, MIR4714, MIR4715, MIR4716, MIR4717, MIR4724, MIR4726, MIR4727, MIR4729, MIR4732, MIR4733, MIR4734, MIR4738, MIR4740, MIR4741, MIR4744, MIR4750,
MIR4751, MIR4754, MIR4757, MIR4761, MIR4763, MIR4765, MIR4766, MIR4767, MIR4775, MIR4781, MIR4782, MIR4784, MIR4785, MIR4792, MIR4795, MIR484, MIR491, MIR495, MIR497HG, MIR504, MIR5047, MIR508, MIR532, MIR543, MIR548A2,
MIR548C, MIR548J, MIR548K, MIR548O2, MIR548W, MIR548Z, MIR567, MIR568, MIR570, MIR580, MIR586, MIR589, MIR603, MIR610, MIR611, MIR614, MIR615, MIR621, MIR623, MIR626, MIR632, MIR636, MIR638, MIR639, MIR642A,
MIR642B, MIR648, MIR658, MIR659, MIR663A, MIR663B, MIR670, MIR671, MIR7-3, MIR7-3HG, MIR718, MIR759, MIR760, MIR761, MIR762, MIR766, MIR769, MIR770, MIR9-1, MIR9-2, MIR92A1, MIR92B, MIR933, MIR937, MIR940,
MIR942, MIRLET7A3, MIRLET7B, MIRLET7BHG, MIRLET7G, MIRLET7I, MIS12, MIS18A, MIS18BP1, MISO1, MISP, MITD1, MITF, MIX23, MKI67, MKKS, MKLN1, MKNK1, MKNK2, MKRN1, MKRN2, MKRN2OS, MKRN3, MKS1, MLANA,
MLEC, MLF1, MLF2, MLH1, MLH3, MLKL, MLLT1, MLLT10, MLLT10P1, MLLT11, MLLT3, MLLT6, MLST8, MLXIP, MLXIPL, MLYCD, MMAA, MMAB, MMACHC, MMADHC, MMD, MME, MMGT1, MMP11, MMP14,
MMP15, MMP19, MMP25, MMP27, MMP7, MMP9, MMRN2, MMS19, MMS22L, MMUT, MNAT1, MND1, MNDA, MNS1, MNT, MNX1, MOAP1, MOB1A, MOB1B, MOB2, MOB3A, MOB3B, MOB4, MOCOS, MOCS2,
MOCS3, MOG, MOGAT1, MOGAT3, MOGS, MOK, MON1A, MON1B, MON2, MORC2, MORC2-AS1, MORC3, MORC4, MORF4L1, MORF4L2, MORN1, MORN2, MORN3, MORN4, MOSMO, MOSPD1, MOSPD2, MOSPD3, MOV10, MOXD1,
MPC1, MPC2, MPDU1, MPG, MPHOSPH10, MPHOSPH6, MPHOSPH8, MPI, MPLKIP, MPND, MPP1, MPP3, MPPE1, MPPED2, MPRIP, MPV17, MPV17L2, MPZ, MPZL1, MPZL3, MR1, MRC2, MRE11, MREG, MRFAP1,
MRFAP1L1, MRGBP, MRGPRE, MRGPRG, MRGPRG-AS1, MRI1, MRM1, MRM2, MRM3, MRNIP, MROH6, MROH7, MROH7-TTC4, MROH8, MRPL1, MRPL10, MRPL11, MRPL12, MRPL13, MRPL14, MRPL15, MRPL16, MRPL17, MRPL18, MRPL19,
MRPL2, MRPL20, MRPL21, MRPL22, MRPL24, MRPL27, MRPL28, MRPL3, MRPL30, MRPL32, MRPL33, MRPL34, MRPL35, MRPL36, MRPL37, MRPL38, MRPL39, MRPL4, MRPL40, MRPL41, MRPL42, MRPL43, MRPL44, MRPL45, MRPL45P2,
MRPL46, MRPL48, MRPL49, MRPL50, MRPL51, MRPL52, MRPL53, MRPL54, MRPL55, MRPL57, MRPL58, MRPL9, MRPS10, MRPS11, MRPS12, MRPS14, MRPS15, MRPS16, MRPS17, MRPS18A, MRPS18B, MRPS18C, MRPS2, MRPS21, MRPS22,
MRPS23, MRPS24, MRPS25, MRPS26, MRPS27, MRPS28, MRPS30, MRPS31, MRPS33, MRPS34, MRPS35, MRPS5, MRPS6, MRPS7, MRPS9, MRRF, MRS2, MRTFA, MRTFB, MRTO4, MS4A1, MS4A10, MS4A13, MS4A2, MS4A3,
MSANTD3, MSANTD4, MSC, MSH2, MSH3, MSH4, MSH5, MSH6, MSI2, MSL1, MSL2, MSL3, MSL3B, MSLN, MSMO1, MSN, MSRB1, MSRB2, MSRB3, MST1, MST1P2, MST1R, MSTO1, MSTO2P, MSX1,
MSX2, MT1F, MT1IP, MT1L, MT2A, MTA2, MTA3, MTAP, MTBP, MTCH1, MTCH2, MTCL1, MTDH, MTERF1, MTERF2, MTERF3, MTERF4, MTF1, MTF2, MTFP1, MTFR1, MTFR1L, MTFR2, MTG2, MTHFD1,
MTHFD1L, MTHFD2, MTHFD2L, MTHFR, MTHFS, MTHFSD, MTIF2, MTIF3, MTMR1, MTMR10, MTMR11, MTMR12, MTMR14, MTMR2, MTMR3, MTMR4, MTMR6, MTMR7, MTMR9, MTNAP1, MTO1, MTOR, MTPAP, MTPN, MTR,
MTRES1, MTREX, MTRF1, MTRF1L, MTRFR, MTRNR2L2, MTRNR2L4, MTRR, MTSS1, MTTP, MTX1, MTX2, MTX3, MUC1, MUC13, MUC17, MUC20, MUC7, MUL1, MUM1, MUS81, MUSK, MUSTN1, MUTYH, MVB12A,
MVD, MVK, MX1, MX2, MXD1, MXD3, MXD4, MXI1, MXRA7, MXRA8, MYADM, MYADML, MYADML2, MYB, MYBBP1A, MYBL1, MYBL2, MYBPC2, MYBPH, MYBPHL, MYC, MYCBP, MYCBP2, MYCL, MYCN,
MYCNOS, MYD88, MYDGF, MYEF2, MYEOV, MYF6, MYG1, MYH10, MYH11, MYH16, MYH2, MYH7B, MYH9, MYL12A, MYL12B, MYL4, MYL6, MYL6B, MYL9, MYLIP, MYLK, MYLK-AS1, MYNN, MYO10, MYO16,
MYO18A, MYO18B, MYO19, MYO1C, MYO1D, MYO1E, MYO1F, MYO3B, MYO5B, MYO6, MYO7A, MYO9A, MYO9B, MYOC, MYOG, MYOM3, MYORG, MYOZ1, MYPN, MYRFL, MYSM1, MZB1, MZF1, MZT1, MZT2A,
MZT2B, N4BP1, N4BP2, N4BP2L1, N4BP2L2, N4BP3, NAA10, NAA11, NAA15, NAA16, NAA20, NAA25, NAA30, NAA35, NAA38, NAA40, NAA50, NAA60, NAA80, NAAA, NAALADL1, NAB1, NAB2, NABP1, NABP2,
NACA, NACC1, NACC2, NADK, NADK2, NADSYN1, NAE1, NAF1, NAGA, NAGK, NAGLU, NAGPA, NAIF1, NALF1, NAMPT, NANOG, NANOS1, NANOS2, NANP, NANS, NAP1L1, NAP1L2, NAP1L4, NAPA, NAPB,
NAPEPLD, NAPG, NAPSA, NARF, NARS1, NARS2, NASP, NAT1, NAT10, NAT14, NAT16, NAT2, NAT8, NAT9, NATD1, NAV3, NAXD, NAXE, NBAS, NBEAL2, NBL1, NBN, NBPF1, NBPF10, NBPF15,
NBR1, NBR2, NCALD, NCAPD2, NCAPD3, NCAPG, NCAPG2, NCAPH, NCAPH2, NCBP1, NCBP2, NCBP3, NCCRP1, NCDN, NCEH1, NCF1, NCF4, NCK1, NCK2, NCKAP1, NCKAP1L, NCKAP5L, NCKIPSD, NCLN, NCOA1,
NCOA2, NCOA3, NCOA4, NCOA5, NCOA6, NCOA7, NCOR1, NCOR2, NCR1, NCR2, NCR3LG1, NCSTN, NDC1, NDC80, NDE1, NDEL1, NDFIP1, NDFIP2, NDOR1, NDRG1, NDRG3, NDRG4, NDST2, NDUFA1, NDUFA10,
NDUFA11, NDUFA12, NDUFA13, NDUFA2, NDUFA3, NDUFA5, NDUFA6, NDUFA7, NDUFAB1, NDUFAF1, NDUFAF2, NDUFAF3, NDUFAF4, NDUFAF6, NDUFAF7, NDUFB1, NDUFB10, NDUFB11, NDUFB2, NDUFB3, NDUFB4, NDUFB6, NDUFB7, NDUFB8, NDUFB9,
NDUFC1, NDUFC2, NDUFC2-KCTD14, NDUFS1, NDUFS2, NDUFS3, NDUFS4, NDUFS5, NDUFS6, NDUFS7, NDUFS8, NDUFV1, NDUFV2, NDUFV3, NEAT1, NEBL, NECAB2, NECAP1, NECAP2, NECTIN1, NECTIN2, NECTIN3, NECTIN3-AS1, NEDD1, NEDD4,
NEDD4L, NEDD8, NEDD8-MDP1, NEDD9, NEFH, NEFM, NEGR1, NEIL1, NEIL2, NEIL3, NEK1, NEK2, NEK3, NEK4, NEK5, NEK7, NEK8, NEK9, NELFA, NELFB, NELFCD, NEMF, NENF, NES, NET1,
NETO1, NETO2, NEU1, NEU3, NEU4, NEURL1B, NEURL2, NEURL3, NEURL4, NEUROD2, NEUROG2, NEXMIF, NEXN, NF1, NF2, NFAM1, NFAT5, NFATC1, NFATC2, NFATC2IP, NFATC3, NFATC4, NFE2, NFE2L1, NFE2L2,
NFIA, NFIB, NFIC, NFIL3, NFKB1, NFKB2, NFKBIA, NFKBIB, NFKBID, NFKBIE, NFKBIL1, NFKBIZ, NFS1, NFU1, NFX1, NFXL1, NFYA, NFYB, NFYC, NGB, NGDN, NGRN, NHEJ1, NHERF1, NHERF4,
NHLRC2, NHLRC3, NHLRC4, NHP2, NHSL2, NIBAN1, NIBAN2, NIBAN3, NICN1, NID1, NID2, NIF3L1, NIFK, NIN, NINL, NIP7, NIPA1, NIPA2, NIPAL2, NIPAL3, NIPBL, NIPSNAP1, NIPSNAP2, NIPSNAP3B, NISCH,
NIT1, NIT2, NKAIN3, NKAIN4, NKAP, NKAPD1, NKAPL, NKAPP1, NKD1, NKG7, NKIRAS1, NKIRAS2, NKRF, NKTR, NKX2-5, NKX3-2, NLE1, NLK, NLN, NLRC4, NLRP1, NLRP12, NLRP2, NLRP3, NLRP6,
NLRX1, NMB, NMBR, NMD3, NME1, NME1-NME2, NME2, NME3, NME4, NME6, NME7, NMI, NMNAT1, NMNAT3, NMRAL1, NMRAL2P, NMRK1, NMT1, NMT2, NMU, NMUR1, NNMT, NNT, NOA1, NOB1,
NOC2L, NOC3L, NOC4L, NOCT, NOD1, NOG, NOL10, NOL11, NOL12, NOL3, NOL4, NOL4L, NOL6, NOL7, NOL8, NOL9, NOLC1, NOM1, NONO, NOP10, NOP14, NOP14-AS1, NOP16, NOP2, NOP53,
NOP56, NOP58, NOP9, NOPCHAP1, NOS1, NOS2, NOS3, NOSIP, NOTCH2NLA, NOTCH3, NOTCH4, NOTUM, NOVA1, NOXA1, NPAS4, NPAT, NPBWR2, NPC1, NPDC1, NPEPL1, NPEPPS, NPFF, NPHP1, NPHP3, NPHP3-ACAD11,
NPHP3-AS1, NPHP4, NPL, NPLOC4, NPM1, NPM3, NPPA, NPPA-AS1, NPPB, NPPC, NPR1, NPR2, NPR3, NPRL2, NPRL3, NPSR1, NPTN, NPTX2, NPTXR, NPW, NPY1R, NQO1, NQO2, NR0B2, NR1D1,
NR1D2, NR1H2, NR1H3, NR1I2, NR2C1, NR2C2, NR2C2AP, NR2F1, NR2F2, NR2F6, NR3C1, NR3C2, NR4A1, NR4A2, NR4A3, NR5A2, NR6A1, NRARP, NRAS, NRBF2, NRBP1, NRCAM, NRDC, NRDE2, NREP,
NRF1, NRG2, NRG4, NRGN, NRIP1, NRIP3, NRM, NRN1, NRP1, NRP2, NRROS, NRSN2, NRTN, NSA2, NSDHL, NSF, NSFL1C, NSG2, NSL1, NSMAF, NSMCE1, NSMCE2, NSMCE3, NSMCE4A, NSRP1,
NSUN2, NSUN3, NSUN4, NSUN5, NSUN6, NT5C, NT5C2, NT5C3A, NT5DC1, NT5DC2, NT5E, NT5M, NTAN1, NTF4, NTHL1, NTMT1, NTN4, NTRK1, NUAK2, NUB1, NUBP1, NUBP2, NUBPL, NUCB1, NUCB2,
NUCKS1, NUCLEOLIN, NUDC, NUDCD1, NUDCD2, NUDCD3, NUDT1, NUDT10, NUDT12, NUDT13, NUDT15, NUDT16, NUDT17, NUDT18, NUDT19, NUDT2, NUDT21, NUDT22, NUDT3, NUDT4, NUDT4B, NUDT5, NUDT6, NUDT7, NUDT8,
NUDT9, NUF2, NUFIP1, NUFIP2, NUGGC, NUMA1, NUMB, NUMBL, NUP107, NUP133, NUP153, NUP155, NUP160, NUP188, NUP205, NUP210, NUP214, NUP35, NUP37, NUP42, NUP43, NUP50, NUP54, NUP58, NUP62,
NUP62CL, NUP85, NUP88, NUP93, NUP98, NUPR2, NUS1, NUSAP1, NUTF2, NUTM1, NVL, NWD1, NXF1, NXN, NXNL1, NXPE2, NXPE3, NXT1, NXT2, NYAP1, OAF, OARD1, OAS1, OAS2, OAS3,
OASL, OAT, OAZ1, OAZ2, OAZ3, OBI1, OBSL1, OCEL1, OCIAD1, OCIAD2, OCM, OCRL, OCSTAMP, ODAD1, ODAD3, ODC1, ODF1, ODF2, ODF2L, ODF4, ODR4, OFD1, OGA, OGDH, OGDHL,
OGFOD1, OGFOD2, OGFOD3, OGFRL1, OGG1, OGT, OIP5, OIP5-AS1, OIT3, OLA1, OLFML3, OLMALINC, OMA1, OMG, ONECUT2, OOSP1, OPA1, OPA3, OPLAH, OPN3, OPN5, OPRD1, OPRL1, OPTN, OR10AD1,
OR10P1, OR11H6, OR11L1, OR13C2, OR13C9, OR1L3, OR1M1, OR2A14, OR2A25, OR2B2, OR2F1, OR2L13, OR2T3, OR2Y1, OR4D10, OR4D11, OR4D2, OR51A2, OR51E1, OR51F2, OR51S1, OR52A1, OR52A5, OR52M1, OR6K3,
OR7G1, OR7G2, OR8S1, OR9Q1, ORAI1, ORAI2, ORAI3, ORC1, ORC2, ORC4, ORC5, ORC6, ORMDL1, ORMDL2, ORMDL3, OS9, OSBP, OSBPL11, OSBPL2, OSBPL3, OSBPL5, OSBPL6, OSBPL7, OSBPL8, OSBPL9,
OSCAR, OSCP1, OSER1, OSGEPL1, OSGIN1, OSGIN2, OSR2, OST4, OSTC, OSTF1, OSTM1, OTOP1, OTOP2, OTOP3, OTP, OTUB1, OTUD1, OTUD3, OTUD4, OTUD5, OTUD6A, OTUD6B, OTUD7B, OTULIN, OTX1,
OTX2, OTX2-AS1, OVCA2, OVOL1, OXA1L, OXCT1, OXER1, OXGR1, OXLD1, OXNAD1, OXR1, OXSR1, OXT, OXTR, P2RX1, P2RX3, P2RX4, P2RX6, P2RX6P, P2RX7, P2RY1, P2RY11, P2RY12, P2RY13, P2RY14,
P2RY6, P2RY8, P3H1, P3H4, P4HA1, P4HA2, P4HB, P4HTM, PA2G4, PAAF1, PABIR1, PABIR2, PABIR3, PABPC1, PABPC1L, PABPC4, PABPN1, PACRG, PACRGL, PACS2, PACSIN1, PACSIN2, PAF1, PAFAH1B1, PAFAH1B2,
PAFAH1B3, PAFAH2, PAGR1, PAICS, PAIP1, PAIP2, PAIP2B, PAK1, PAK1IP1, PAK2, PAK4, PAK6, PALB2, PALM2AKAP2, PALM3, PALMD, PALS1, PALS2, PAM16, PAN2, PAN3, PAN3-AS1, PANK1, PANK2, PANK3,
PANK4, PANX1, PANX2, PANX3, PAPOLA, PAPPA, PAPSS1, PAPSS2, PAQR3, PAQR4, PAQR7, PARD6A, PARD6B, PARK7, PARL, PARM1, PARN, PARP1, PARP11, PARP12, PARP14, PARP15, PARP16, PARP2, PARP3,
PARP6, PARPBP, PARS2, PARVB, PARVG, PASK, PATL1, PATZ1, PAX3, PAX5, PAX6, PAX6-AS1, PAXBP1, PAXBP1-AS1, PAXIP1, PAXX, PBDC1, PBK, PBLD, PBRM1, PBX1, PBX2, PBX3, PBX4, PBXIP1,
PC, PCBD1, PCBD2, PCBP1, PCBP1-AS1, PCBP2, PCCA, PCCB, PCDH12, PCDH15, PCDH17, PCDH9, PCDHA12, PCDHB12, PCDHB14, PCDHB15, PCDHB16, PCDHB18P, PCDHGA1, PCDHGA10, PCDHGA12, PCDHGA4, PCDHGA8, PCDHGB7, PCDHGC4,
PCDHGC5, PCED1A, PCED1B, PCF11, PCGF1, PCGF2, PCGF3, PCGF5, PCGF6, PCID2, PCIF1, PCK1, PCK2, PCLAF, PCM1, PCMT1, PCMTD1, PCMTD2, PCNA, PCNA-AS1, PCNP, PCNT, PCNX1, PCNX2, PCNX3,
PCNX4, PCOLCE, PCOLCE2, PCOTH, PCSK1N, PCSK4, PCSK7, PCSK9, PCTP, PCYOX1, PCYOX1L, PCYT1A, PCYT1B, PCYT2, PDAP1, PDCD1, PDCD10, PDCD11, PDCD2, PDCD2L, PDCD4, PDCD5, PDCD6, PDCD6IP, PDCD7,
PDCL, PDCL2, PDCL3, PDE1B, PDE3B, PDE4A, PDE4DIP, PDE5A, PDE6B, PDE6D, PDE6G, PDE6H, PDE7A, PDE8A, PDF, PDGFA, PDGFB, PDGFC, PDGFD, PDGFRB, PDGFRL, PDHA1, PDHB, PDHX, PDIA3,
PDIA4, PDIA5, PDIA6, PDIK1L, PDK1, PDK2, PDLIM1, PDLIM5, PDLIM7, PDP1, PDP2, PDPK1, PDPN, PDPR, PDRG1, PDS5A, PDS5B, PDSS1, PDSS2, PDX1, PDXDC1, PDXK, PDXP, PDZD11, PDZD8,
PDZD9, PEA15, PEAK1, PEAK3, PEAR1, PEBP1, PEBP4, PECAM1, PECR, PEF1, PEG10, PELI1, PELI2, PELI3, PELP1, PEMT, PENK, PEPD, PER1, PER2, PER3, PERP, PES1, PET100, PET117,
PEX1, PEX10, PEX11A, PEX11B, PEX11G, PEX12, PEX13, PEX14, PEX16, PEX19, PEX2, PEX26, PEX3, PEX39, PEX5, PEX6, PEX7, PF4, PFAS, PFDN1, PFDN2, PFDN4, PFDN5, PFKFB2, PFKFB3,
PFKFB4, PFKL, PFKM, PFN1, PFN2, PFN3, PGAM1, PGAM2, PGAM5, PGAP1, PGAP2, PGAP3, PGBD1, PGBD4, PGC, PGCKA1, PGD, PGGHG, PGGT1B, PGK1, PGLS, PGLYRP1, PGM1, PGM2, PGM2L1,
PGM3, PGM5P2, PGP, PGPEP1, PGPEP1L, PGRMC1, PGRMC2, PGS1, PHACTR4, PHAF1, PHAX, PHB1, PHB2, PHC1, PHC3, PHETA1, PHEX, PHF1, PHF10, PHF11, PHF12, PHF13, PHF14, PHF19, PHF2,
PHF20, PHF20L1, PHF21A, PHF21B, PHF5A, PHF6, PHF7, PHF8, PHGDH, PHIP, PHKA1, PHKA2, PHKB, PHLDA1, PHLDA2, PHLDB1, PHLDB3, PHLPP1, PHLPP2, PHOSPHO1, PHOSPHO2, PHOSPHO2-KLHL23, PHPT1, PHRF1, PHTF1,
PHTF2, PHYH, PHYKPL, PI16, PI4K2B, PI4KA, PI4KB, PIAS1, PIAS2, PIAS3, PIAS4, PIBF1, PICALM, PID1, PIDD1, PIERCE1, PIERCE2, PIEZO1, PIF1, PIGA, PIGB, PIGC, PIGG, PIGH, PIGK,
PIGL, PIGM, PIGN, PIGO, PIGP, PIGQ, PIGS, PIGT, PIGU, PIGV, PIGW, PIGX, PIGY, PIGZ, PIH1D1, PIH1D2, PIK3AP1, PIK3C3, PIK3CA, PIK3CB, PIK3CD, PIK3CD-AS1, PIK3CG, PIK3IP1, PIK3R1

Gene list: ZNF384
zinc finger protein 384. This gene encodes a C2H2-type zinc finger protein, which may function as a transcription factor. This gene also contains long CAG trinucleotide repeats that encode consecutive glutamine residues. The protein appears to bind and regulate the promoters of the extracellular matrix genes MMP1, MMP3, MMP7 and COL1A1. Studies in mouse suggest that nuclear matrix transcription factors (NP/NMP4) may be part of a general mechanical pathway that couples cell construction and function during extracellular matrix remodeling. Alternative splicing results in multiple transcript variants. Recurrent rearrangements of this gene with the Ewing's sarcoma gene, EWSR1 on chromosome 22, or with the TAF15 gene on chromosome 17, or with the TCF3 (E2A) gene on chromosome 19, have been observed in acute leukemia. A related pseudogene has been identified on chromosome 7. [provided by RefSeq, Apr 2011] (NCBI Entrez Gene Database, 171017)
Link: http://www.ncbi.nlm.nih.gov/gene/171017
